HOXC10 (homeobox C10)
Homo sapiens, ChEA3 tissue library, upper GI

Content: genes co-expressed with the factor in samples of this tissue

Co-expressed genes (300):
NEK2P4, SSTR5, HOXD11, VAX2, HMX1, SLC9A3P2, SCD, C1QL4, SLC25A5P5, EGFR, TLX1, PAX7, XRCC6P2, ULBP3, RP5-961K14.1, GEMIN8P4, KRT9, HOXD13, RP11-146E13.5, RP11-989E6.13, HOXD12, COL17A1, FOXM1, GJA3, ABHD17AP4,
KRT74, HOXC13, TEX19, AL021546.6, PKM, ALX4, MTX1LP, MYBL2, TIGD3, SRP9P1, YWHAZP2, CDC25B, RP11-262H14.5, PSPHP1, LHX3, DUSP5P1, TSSK6, IQCJ-SCHIP1, PDIA3, POTEF, YBX1P2, ALG1L6P, AC018641.7, RP11-5P18.10, CCT5,
YWHAG, AHCY, PPIAP9, ANXA2P1, KLK14, CDH3, EN1, RANP1, CCT6A, SLC3A2, EIF5A, CRYBB2, INHA, FAM53A, RP11-603B24.2, MCM7, SUMF2, POLD2P1, EIF4H, DEFB126, RP11-500M8.7, HSPE1P3, HNRNPA1P8, SSU72L5, HMGA1P8,
VOPP1, LMNB1, SAPCD2, EMX1, HNRNPA3P12, AJUBA, SSU72L2, RP11-540B6.2, FSCN1, CHCHD2P8, HDGF, KRT8P14, PLK1, XRCC6, PADI3, CHCHD2, RP4-641G12.4, PFN1, FAM201B, GAPDHP38, HOXC9, RP11-244F12.1, GTF2IP5, WNT3A, CCT5P2,
OR7C2, ESPNL, KCNJ5-AS1, ACTL8, HNRNPA3P10, HNRNPA1P26, MTSS2, EEF1A1P16, CSE1L, GAPDHP65, GAPDH, ST13P4, NUP210, GOT2, GAPDHP58, FIBCD1, VAV2, RP11-61N20.3, PRPS1P2, YBX1, RANGAP1, TSSK5P, SCDP1, ITGA6, WNT7B,
TPX2, KLK6, SLC7A8, FASN, MYOF, ALPP, ARTN, PXN, UBQLN4P1, ANLN, CS, RP11-571M6.15, RP11-216L13.21, NECAB2, PRNP, GAPDHP69, G6PD, KRT8P13, SNRPFP1, ACTBP1, KPNA2, SLC7A5, TAS2R38, KRT8P48, CTD-2033A16.2,
HNRNPA1P59, RPN2, RANP6, OAS3, H2BW1, RP11-447H19.1, BNIP3P11, EIF4A1P7, NCAPD2, IRAK1, AC078899.1, RCC2, KLK9, CCDC187, GOLGA8K, ISG15, AC090945.1, XRCC6P5, HTR6, MSN, CHCHD2P2, KRT18P28, ANKRD63, RPSAP76, YWHAZP4,
ZNF572, UGT1A6, CTC-308K20.3, LDHA, ANXA8, EIF5AP4, RP11-274B21.4, DARS2, POTEKP, NRG1, MMP14, SH2D2A, HSPE1-MOB4, SETP14, OXCT2, SPANXA1, SPANXA2, RP11-458F8.1, ST13P3, POM121, NSUN2, FERMT1, ACTG1P11, ACTG1P2, LY6E,
HNRNPA1P28, NUTM2F, KCNH4, SLC25A5, CAPN1, CEP55, PKMP5, LPCAT1, KRT8P5, CCT3, TPI1P2, EEF1A2, IRX2-DT, TVP23C-CDRT4, PSME2P2, ELF4, HSPD1, ZNF488, PSPH, ARF3, AC097711.1, UCN2, ITGB4, TPD52L2, ISY1-RAB43,
RP11-550F7.1, RPS2P5, CCT7, HSPD1P5, RP11-630I5.1, BNC1, RP3-323B6.1, RP11-565P22.6, GARS1, TIMCCP1, RP11-343C2.11, SHMT2, RPL7AP58, RPL9P29, LAMA5, HK2P1, RBMXP2, PPIAL4C, SPANXC, ENO1, WNT10A, PCNPP1, EIF3B, HOXD9, VN1R20P,
RP11-293I14.2, PKDREJ, RP4-738P11.4, SENP3-EIF4A1, HMGA1P1, OR2AG2, MCM4, RFWD3, KDM1A, SNRPB, MATN3, LAPTM4B, NUCLEOLIN, ACTG1P1, VSTM5, HNRNPA3P1, TUBB4B, CYP2F2P, CTD-3074O7.11, LGALS3BP, NUP188, KRT8P18, GPC1, RP11-34P13.16, ANXA2P3,
ACTG1P15, ACTBP2, RP11-390G14.1, ST13P13, CAV1, PPP1R26, KRT8P7, HNRNPKP1, SF3B3, RPL8, TUBB2BP1, B4GALT5, ATP1A1, GRIN2D, PYGL, RP11-434D2.11, KRT8P32, PGAM1, AC002985.3, HSP90AB1, UTP4, ACTG1P24, RPL13P, SUPT16H, AC005336.4
